GO term: rescue of stalled mitochondrial ribosome
Species: Gallus gallus
Database: Gene Ontology annotations
Description: A process of mitochondrial translational elongation that takes place when a mitochondrial ribosome has stalled during translation, and results in freeing the ribosome from the stalled translation complex.
Identifier: GO:7770016
Parent terms: is a mitochondrial translational elongation; is a rescue of stalled cytosolic ribosome
Aspect: biological process
Evidence codes: IEA electronic annotation

Genes annotated directly (3):
- MRPL58 (mitochondrial ribosomal protein L58): involved in, IEA
- MTRES1 (mitochondrial transcription rescue factor 1): involved in, IEA
- MTRFR (mitochondrial translation release factor in rescue): involved in, IEA
